positive regulation of osteoblast differentiation
Homo sapiens, Harmonizome dataset GO Biological Process Annotations 2025

Any process that activates or increases the frequency, rate or extent of osteoblast differentiation. (Gene Ontology, GO_0045669)

Link: http://amigo.geneontology.org/amigo/term/GO:0045669
Set type: biological process
Association: gene-biological process associations from curated gene annotations
Measurement: association by literature curation

Genes (49):
BMPR2 FBN2 SUCO DNAI3 IL6R DDR2 BMP6 GDF10 NPNT LRP5 PRKD1 TP63 FBXO5 SOX11 ACVR1 FERMT2 IL6ST BMPR1A WNT4 NELL1 IGF1 ATRAID BMP4 IFITM1 PRMT3
WWTR1 LRP3 WNT3 ZHX3 CTNNBIP1 CCN4 SCUBE3 BMPR1B PPP3CA TENT5A WNT7B TMEM119 FZD1 YAP1 FFAR4 LTF IL6 BMP7 RUNX2 ACVR2A SOS1 SMAD5 ACVR2B MEF2C
